Compound: EZOGABINE
Species: Homo sapiens
Database: Probes & Drugs

Targets (5):
- KCNQ1 (potassium voltage-gated channel subfamily Q member 1): opener; drug target
- KCNQ2 (potassium voltage-gated channel subfamily Q member 2): activator; biochemical pActivity 5.6; cellular pActivity 6.03
- KCNQ3 (potassium voltage-gated channel subfamily Q member 3): activator, modulator; biochemical pActivity 6.2; cellular pActivity 5.41
- KCNQ4 (potassium voltage-gated channel subfamily Q member 4): activator; biochemical pActivity 5.2; cellular pActivity 5.46
- KCNQ5 (potassium voltage-gated channel subfamily Q member 5): activator; biochemical pActivity 5.0; cellular pActivity 5.78
